nhr-25 (Nuclear hormone receptor family member nhr-25) (part 1 of 2)
Caenorhabditis elegans, GTRD 18.06

Method: at least one ChIP-seq meta-cluster of the factor in the promoter, -1000 to +100 bp from the transcription start site

Bound genes (4075):
21ur-10044 21ur-10058 21ur-10061 21ur-10079 21ur-10184 21ur-10205 21ur-10208 21ur-10224 21ur-10250 21ur-10285 21ur-10291 21ur-10338 21ur-10400 21ur-10433 21ur-10547 21ur-1055 21ur-10560 21ur-10562 21ur-10581 21ur-10679 21ur-10890 21ur-10927 21ur-10941 21ur-10944 21ur-11069
21ur-11079 21ur-11124 21ur-1113 21ur-11152 21ur-11261 21ur-11266 21ur-11344 21ur-11432 21ur-11442 21ur-11529 21ur-11559 21ur-11593 21ur-11604 21ur-11616 21ur-11631 21ur-11680 21ur-11769 21ur-11836 21ur-11937 21ur-11953 21ur-11966 21ur-12013 21ur-12032 21ur-12086 21ur-12119
21ur-12120 21ur-12279 21ur-12293 21ur-12371 21ur-12378 21ur-12380 21ur-12467 21ur-12468 21ur-1247 21ur-12496 21ur-1258 21ur-12581 21ur-12597 21ur-12598 21ur-1261 21ur-12659 21ur-12668 21ur-12719 21ur-12729 21ur-12748 21ur-12756 21ur-12798 21ur-12802 21ur-12807 21ur-12930
21ur-12945 21ur-13 21ur-13014 21ur-13081 21ur-13108 21ur-13138 21ur-13153 21ur-13200 21ur-13210 21ur-13256 21ur-13268 21ur-13284 21ur-13318 21ur-13331 21ur-13358 21ur-13367 21ur-13371 21ur-13385 21ur-13397 21ur-13424 21ur-13444 21ur-13468 21ur-13485 21ur-1349 21ur-13525
21ur-13533 21ur-13577 21ur-1359 21ur-13612 21ur-13616 21ur-1368 21ur-13707 21ur-13738 21ur-13751 21ur-138 21ur-13854 21ur-13949 21ur-13952 21ur-13979 21ur-13981 21ur-140 21ur-14011 21ur-14023 21ur-14027 21ur-14097 21ur-14129 21ur-14191 21ur-14207 21ur-14295 21ur-14318
21ur-14321 21ur-14391 21ur-14411 21ur-14492 21ur-14537 21ur-14546 21ur-14557 21ur-14570 21ur-14590 21ur-14618 21ur-14662 21ur-14665 21ur-14704 21ur-14718 21ur-14724 21ur-14806 21ur-14843 21ur-14944 21ur-14981 21ur-150 21ur-15008 21ur-15024 21ur-15062 21ur-15099 21ur-15105
21ur-15166 21ur-15174 21ur-1521 21ur-15210 21ur-1525 21ur-15257 21ur-15293 21ur-15304 21ur-15306 21ur-15374 21ur-15384 21ur-15407 21ur-15419 21ur-15466 21ur-15522 21ur-15676 21ur-1572 21ur-1580 21ur-1591 21ur-1593 21ur-1645 21ur-168 21ur-1694 21ur-1722 21ur-1815
21ur-1894 21ur-1908 21ur-192 21ur-1922 21ur-2063 21ur-2138 21ur-2227 21ur-2237 21ur-2239 21ur-2323 21ur-2361 21ur-2397 21ur-2462 21ur-2469 21ur-2566 21ur-2599 21ur-2607 21ur-2635 21ur-2764 21ur-2771 21ur-2785 21ur-2834 21ur-286 21ur-3044 21ur-3047
21ur-3150 21ur-3175 21ur-3255 21ur-3285 21ur-3288 21ur-3314 21ur-3351 21ur-3421 21ur-3470 21ur-3503 21ur-3510 21ur-3542 21ur-356 21ur-3625 21ur-3722 21ur-3785 21ur-3824 21ur-3865 21ur-3917 21ur-3931 21ur-3959 21ur-3971 21ur-3995 21ur-4078 21ur-4180
21ur-4199 21ur-4224 21ur-4225 21ur-4371 21ur-438 21ur-4380 21ur-4400 21ur-447 21ur-4507 21ur-4612 21ur-4616 21ur-4636 21ur-4641 21ur-4713 21ur-4887 21ur-4977 21ur-5007 21ur-5026 21ur-506 21ur-5146 21ur-5152 21ur-5183 21ur-5199 21ur-5229 21ur-5237
21ur-5238 21ur-5356 21ur-5501 21ur-5618 21ur-5629 21ur-5640 21ur-5714 21ur-5725 21ur-573 21ur-5791 21ur-5825 21ur-5852 21ur-5858 21ur-6072 21ur-6106 21ur-6138 21ur-6144 21ur-6245 21ur-6279 21ur-630 21ur-6356 21ur-6404 21ur-6459 21ur-6496 21ur-6522
21ur-6576 21ur-6581 21ur-6657 21ur-6659 21ur-6681 21ur-6715 21ur-6721 21ur-6736 21ur-6793 21ur-6818 21ur-6928 21ur-703 21ur-7044 21ur-7055 21ur-7083 21ur-7113 21ur-7143 21ur-7159 21ur-7222 21ur-7252 21ur-7261 21ur-7304 21ur-7402 21ur-7559 21ur-7586
21ur-7600 21ur-7714 21ur-7749 21ur-7860 21ur-789 21ur-7892 21ur-7955 21ur-7967 21ur-7991 21ur-7993 21ur-8003 21ur-8058 21ur-8108 21ur-8162 21ur-8182 21ur-8200 21ur-8209 21ur-8265 21ur-8271 21ur-8297 21ur-8334 21ur-8481 21ur-8587 21ur-865 21ur-8766
21ur-8796 21ur-8801 21ur-881 21ur-8889 21ur-8907 21ur-8910 21ur-8973 21ur-8976 21ur-9015 21ur-9076 21ur-9089 21ur-9094 21ur-9183 21ur-9197 21ur-9245 21ur-926 21ur-9336 21ur-9355 21ur-936 21ur-941 21ur-944 21ur-9498 21ur-9533 21ur-9612 21ur-9650
21ur-9720 21ur-9730 21ur-9766 21ur-9785 21ur-9818 21ur-9821 21ur-9930 21ur-9987 21ur-9994 2RSSE.4 aak-2 aakg-1 aakg-5 aars-1 aars-2 aass-1 aat-3 abcf-2 abcf-3 abl-1 abtm-1 abu-12 acdh-9 acer-1 acin-1
acl-1 acl-14 acl-2 aco-1 aco-2 acr-7 acs-1 acs-12 acs-13 acs-19 acs-2 act-1 act-2 acy-3 adh-1 adk-1 adm-2 adr-1 adt-2 affl-2 agef-1 agmo-1 agt-2 AH10.7 AH10.8
AH10.9 AH9.7 ahcy-1 ahsa-1 ain-1 aip-1 aipl-1 air-2 ajm-1 aka-1 akap-1 akap-17A akir-1 akt-2 alfa-1 alg-1 alg-2 alg-5 algn-10 algn-5 algn-6 alh-1 alh-10 alh-13 alh-3
alh-4 alh-9 allo-1 aly-2 ama-1 aman-2 amx-3 anc-1 ani-1 anr-20 anr-43 ant-1.1 apa-2 apb-1 apm-1 apr-1 aps-1 aps-3 arf-1 argn-1 ari-1.4 ari-2 arid-1 arp-11 arrd-19
arrd-21 arv-1 arx-6 asb-2 asg-2 ash-2 asna-2 atad-3 atf-4 atf-6 atf-7 atf-8 atfs-1 atg-16.1 atg-16.2 atg-18 atg-9 athp-1 atm-1 atp-1 atp-2 atp-3 atp-4 atp-5 atrn-1
attf-2 attf-3 atx-2 B0001.10 B0034.1 B0034.4 B0035.13 B0041.8 B0041.9 B0205.9 B0207.6 B0228.t1 B0244.t2 B0250.15 B0250.19 B0272.3 B0280.21 B0280.22 B0303.4 B0310.7 B0310.9 B0334.12 B0334.13 B0334.17 B0336.12
B0348.10 B0350.69 B0350.t1 B0361.11 B0361.9 B0393.10 B0393.12 B0395.3 B0403.5 B0410.3 B0412.6 B0412.7 B0414.10 B0414.11 B0416.7 B0432.10 B0457.2 B0491.6 B0495.9 B0511.17 B0546.4 B0547.34 baf-1 bag-1 bath-36
bath-42 bca-1 bcc-1 bcl-7 BE0003N10.5 bet-2 bgal-1 bir-1 bir-2 bli-6 bltp-3B bmy-1 bop-1 bra-2 brc-1 bre-4 btbd-10 btf-1 bus-19 C01B10.3 C01B10.48 C01B10.9 C01C10.2 C01F6.16 C01G10.10
C01G10.7 C01G10.9 C01G8.10 C01H6.10 C01H6.8 C02B10.73 C02B4.3 C02B4.5 C02B4.t1 C02D4.16 C02E7.6 C02E7.7 C02F5.10 C03A3.2 C03A3.7 C03E10.8 C04A11.5 C04A11.t1 C04A2.11 C04A2.14 C04A2.16 C04A2.9 C04A2.t1 C04C11.16 C04C11.8
C04E12.4 C04E7.t1 C04F12.16 C04G6.2 C05A9.4 C05C10.3 C05D11.13 C05D2.13 C05D2.16 C05G5.7 C05H8.3 C06A1.9 C06A5.3 C06A6.2 C06A8.16 C06B3.6 C06B3.7 C06E2.11 C06E2.14 C06G1.15 C06G1.t1 C06G1.t4 C06G4.t1 C07A12.19 C07A12.9
C07A9.14 C07A9.9 C07B5.8 C07E3.13 C07E3.15 C07E3.16 C07H6.19 C07H6.2 C07H6.9 C08B11.13 C08D8.3 C08D8.6 C08F8.13 C08F8.9 C08H9.15 C08H9.16 C09B7.2 C09B8.10 C09E7.7 C09G9.1 C09H10.11 C09H10.13 C09H10.5 C10C6.8 C10F3.15
C10G8.9 C11E4.8 C11E4.t1 C12C8.8 C12C8.t1 C12C8.t6 C13G3.6 C13G3.7 C13G3.8 C14A11.13 C14A11.9 C14B1.2 C14B9.10 C14B9.13 C14B9.t2 C14C10.8 C14F11.11 C14F11.14 C14F11.20 C14F5.10 C14H10.2 C15C6.3 C15C6.5 C15C6.t1 C15C7.10
C15C7.12 C16A3.11 C16A3.14 C16B8.t2 C16B8.t3 C16C10.4 C16C2.10 C16C2.9 C16D9.10 C16D9.11 C16D9.12 C16D9.13 C16D9.t2 C16H3.3 C16H3.6 C16H3.t1 C17C3.22 C17D12.8 C17G1.12 C17G1.14 C17G1.5 C17G1.9 C17G10.14 C17H11.7 C17H12.2
C17H12.32 C17H12.35 C18A11.13 C18A11.t1 C18A11.t2 C18A3.12 C18A3.14 C18B12.4 C18B12.9 C18B2.4 C18D11.3 C18E9.5 C18F3.11 C23G10.7 C24F3.2 C24F3.7 C24G6.10 C24G6.12 C24H10.3 C24H11.13 C24H11.2 C24H11.t1 C24H12.4 C25A1.16 C25A11.10
C25A11.7 C25F6.10 C25F6.12 C25F6.15 C25F9.2 C26B2.12 C26B2.14 C26B2.7 C26B9.2 C26B9.3 C26B9.9 C26C6.12 C26D10.3 C26D10.4 C26D10.8 C26E6.15 C26F1.13 C26F1.14 C26F1.3 C27A2.10 C27A2.t1 C27C12.1 C27C12.4 C27D6.14 C27D8.3
C27F2.9 C28G1.2 C28G1.9 C28G1.t1 C28G1.t4 C28G1.t5 C28H8.2 C29A12.1 C29E4.12 C29E4.13 C29E6.12 C29E6.14 C29E6.9 C29F7.3 C30C11.14 C30E1.9 C30F12.5 C31E10.5 C31E10.6 C31H2.12 C31H5.4 C32A3.5 C32A9.4 C32D5.11 C32F10.8
C33A11.2 C33A12.3 C33A12.4 C33B4.4 C33D9.3 C33E10.8 C33G3.12 C33G3.9 C33G3.t2 C34B4.14 C34B7.1 C34C12.2 C34C12.8 C34D1.14 C34D1.4 C34D1.7 C34D10.1 C34D4.4 C34E10.10 C34F6.18 C34F6.7 C34G6.11 C34G6.13 C35B8.3 C35B8.6
C35C5.8 C35D10.18 C36A4.12 C36B1.16 C36B7.6 C36E6.2 C36E8.11 C37A2.8 C37A2.t1 C37A5.3 C37C3.16 C37C3.2 C37C3.9 C37H5.15 C37H5.16 C37H5.5 C39E9.12 C39E9.17 C39E9.8 C41C4.11 C41C4.15 C41C4.9 C41D11.3 C42D4.13 C42D4.17
C42D8.14 C42D8.t1 C43G2.25 C43G2.26 C44C1.1 C44H4.12 C45B11.8 C45B11.9 C45G9.11 C45G9.2 C46C11.5 C46C2.12 C46C2.6 C46C2.8 C46F11.7 C46F11.8 C46H3.2 C47C12.8 C47D12.2 C47D2.4 C47E8.4 C47G2.16 C47G2.4 C47G2.6 C48B6.13
C48C5.6 C48C5.t1 C48C5.t3 C48E7.1 C49A9.10 C49F8.10 C49F8.7 C49H3.14 C49H3.3 C50B6.3 C51F7.3 C51F7.4 C52B9.16 C52E12.8 C52E12.t2 C52E12.t3 C52E4.14 C52E4.7 C52E4.8 C53B4.3 C53B7.8 C53C7.6 C53C7.t1 C53C7.t2 C53C7.t3
C54C6.9 C54D10.10 C54D2.14 C54E4.10 C54E4.5 C54G4.16 C54G7.11 C55A6.1 C55A6.10 C55A6.15 C55C3.72 C56C10.15 C56E6.11 calf-1 calu-2 cap-1 cap-2 cas-1 cash-1 cbp-1 CC8.2 ccar-1 ccch-1 ccch-3 ccdc-47
ccf-1 ccnk-1 cct-1 cct-2 cct-6 cct-7 cct-8 ccz-1 CD4.14 CD4.17 CD4.18 CD4.19 cdc-14 cdc-48.1 cdc-6 cdh-10 cdh-3 cdk-11.2 cdk-4 cdk-7 cdk-9 cdl-1 cdo-1 cdr-7 cdt-1
cebp-1 cec-5 ced-5 ceh-100 ceh-13 ceh-20 ceh-38 cel-1 cept-1 cept-2 cert-1 cest-33 cest-5.1 cfim-1 cgef-1 cgh-1 chaf-2 chc-1 chd-1 chd-7 che-10 che-14 chil-24 chk-1 chmp-7
chst-1 chtb-3 cids-2 citk-1 citk-2 ckb-4 clc-2 clc-6 clec-126 clec-57 clh-1 clh-5 clh-6 clic-1 clip-1 clp-4 clpp-1 cls-2 clsp-1 clu-1 cmtr-1 cnk-1 cnnm-2 cnp-3 cnt-1
coa-3 coa-4 coel-1 cogc-2 cogc-3 cogc-4 coh-1 col-10 col-107 col-111 col-117 col-144 col-146 col-147 col-160 col-161 col-166 col-167 col-182 col-185 col-2 col-3 col-38 col-39 col-63
col-71 col-72 col-77 col-91 col-93 col-94 copb-2 copd-1 copz-1 coq-1 coq-3 cox-10 cox-14 cox-4 cox-5A cox-5B cox-6A cox-6B cox-6C cpd-1 cpf-2 cpn-1 cpn-3 cpr-9 cpsf-1
cpt-2 cpz-1 cpz-2 crh-1 crh-2 cri-2 crn-4 crt-1 csb-1 csc-1 csn-1 csn-5 ctf-4 ctg-1 cts-1 cul-2 cul-3 cul-4 cup-14 cup-2 cutl-25 cwf-19L2 cyb-1 cyc-1 cyc-2.1
cye-1 cyk-3 cyk-4 cyl-1 cyld-1 cyn-1 cyn-10 cyn-3 cyn-4 cyn-5 cyn-7 cyp-13A2 cyp-13A5 cyp-32A1 cyp-33A1 cyp-33C6 cyp-33C7 czw-1 D1005.10 D1005.2 D1005.4 D1007.15 D1007.20 D1007.22 D1009.7
D1009.t1 D1044.12 D1046.11 D1046.15 D1046.16 D1046.6 D1046.t1 D1053.2 D1053.5 D1053.6 D1086.3 D1086.8 D2005.4 D2021.5 D2021.6 D2023.1 D2023.12 D2023.16 D2024.4 D2030.12 D2030.2 D2096.14 dac-1 dad-1 daf-10
daf-15 daf-16 daf-19 daf-31 dao-3 dao-5 dap-1 dbd-13 dbd-19 dbd-5 dbt-1 DC2.5 dcn-1 dcp-66 ddp-1 ddx-15 ddx-17 dgk-2 dhhc-14 dhhc-4 dhhc-7 dhs-25 dhs-27 dhs-9 din-1
disl-2 dkc-1 DL2.2 dlc-1 dld-1 dli-1 dna-2 dnbp-1 dnc-1 dnc-2 dnj-11 dnj-12 dnj-13 dnj-14 dnj-19 dnj-20 dnj-22 dnj-28 dnj-9 dnsn-1 dot-1.1 dpf-3 dpl-1 dpm-3 dpsm-1
dpy-20 dpy-22 dpy-23 dpy-26 dpy-27 dpy-30 dpyd-1 drap-1 drr-2 dsh-2 dsl-7 duxl-1 dvc-1 DY3.11 DY3.12 DY3.8 dyf-2 dyf-4 dyn-1 dys-1 E01A2.9 E01B7.2 E01G4.3 E01G4.7 E02D9.1
E02H1.1 E03E2.t1 E04F6.6 ears-2 eas-1 ech-5 eco-1 ecps-1 ect-2 edc-4 eea-1 eef-1A.1 eef-1A.2 eef-1B.1 eef-1B.2 eef-1G eef-2 eel-1 eelo-1 eelo-2 efl-1 efl-3 EGAP1.1 egg-5 egl-30
egl-4 ego-1 ego-2 ehbp-1 eif-1 eif-2Bbeta eif-2Bdelta eif-2Bgamma eif-3.B eif-3.C eif-3.E eif-3.H eif-3.I eif-3.J ekl-1 ekl-4 ekl-5 elb-1 elo-1 elof-1 elt-1 elt-3 emb-1 emb-27 emb-5
emr-1 enee-1 enpl-1 eor-1 eor-2 epc-1 epg-6 epg-7 epg-8 epg-9 epic-1 epn-1 erfa-1 erfa-3 ergi-3 erh-1 erm-1 etfb-1 ethe-1 evl-14 exc-15 exo-1 exo-3 exoc-8 exos-4.1
exos-8 exos-9 F01D4.5 F01D5.12 F01D5.14 F01G10.10 F01G4.6 F02C12.10 F02C12.3 F02C12.9 F02D10.11 F02D10.12 F02D10.t2 F02E8.11 F02E8.12 F02E9.1 F02E9.3 F02E9.5 F07A11.12 F07A11.15 F07C3.15 F07C6.8 F07F6.7 F07F6.8 F07H5.13
F07H5.5 F08A7.1 F08B12.7 F08B6.1 F08C6.13 F08C6.16 F08F1.15 F08F3.12 F08F3.4 F08G12.3 F08G2.10 F08G2.11 F08G2.13 F08G2.4 F08G2.5 F08G5.10 F08G5.12 F08G5.19 F08H9.11 F09A5.11 F09A5.3 F09B9.7 F09B9.t1 F09C8.2 F09E10.10
F09E10.14 F09E5.11 F09E5.18 F09E5.22 F09E5.3 F09E5.9 F09F7.5 F09F7.6 F09G2.14 F09G2.2 F10D11.6 F10D11.7 F10D7.5 F10E9.11 F10E9.4 F10E9.5 F10E9.7 F10F2.12 F10F2.13 F10G7.9 F11A1.t2 F11A10.6 F11A10.9 F11C1.12 F11C1.13
F11D5.1 F11E6.11 F11E6.19 F11E6.21 F11G11.13 F12D9.18 F12D9.t1 F12D9.t6 F12F6.11 F12F6.13 F12F6.14 F12F6.17 F13A7.14 F13C5.2 F13D11.10 F13D11.15 F13D11.16 F13D11.22 F13D11.4 F13E6.1 F13G11.145 F13G3.10 F13H10.11 F13H10.6 F13H10.8
F13H6.22 F13H6.23 F13H6.25 F13H6.27 F13H6.6 F13H8.2 F14B4.t1 F14B6.t1 F14D12.10 F14E5.2 F14F7.6 F14F7.t1 F14H8.8 F15B9.11 F15B9.14 F15B9.t1 F15E6.3 F15G9.8 F15G9.t1 F15G9.t2 F16A11.13 F16A11.7 F16A11.9 F16B12.6 F16B4.4
F17A9.7 F17C11.15 F17C11.4 F17E5.2 F17H10.1 F17H10.2 F17H10.7 F17H10.8 F17H10.t1 F18A1.11 F18A11.3 F18C5.10 F18E3.11 F18E3.13 F18E9.11 F18H3.1 F19B10.1 F19C6.11 F19C6.2 F19C6.4 F19H8.6 F19H8.t1 F20D1.14 F20D1.19 F20D1.3
F20D12.10 F20D12.12 F20H11.4 F21C10.10 F21D5.7 F21F3.6 F21F3.7 F21G4.1 F22B3.19 F22B7.t5 F22E12.10 F22E12.9 F22F1.6 F22F1.9 F22F1.t7 F23D12.t1 F23D12.t2 F23H11.4 F23H11.5 F25B4.4 F25B5.3 F25D1.11 F25D7.11 F25D7.6 F25D7.8
F25D7.9 F25E5.1 F25F6.3 F25F6.4 F25F6.t1 F25F6.t2 F25H2.15 F25H2.4 F25H8.13 F25H9.7 F26A3.4 F26D11.16 F26E4.14 F26E4.16 F26F12.11 F26F12.15 F26F12.3 F26F2.7 F26F4.14 F26G1.1 F27C1.17 F27C1.2 F27D4.10 F27D4.4 F27D4.7
F27D9.10 F27D9.12 F28A12.9 F28C1.1 F28C10.3 F28D1.13 F28F5.t1 F28F8.9 F28H6.4 F29B9.11 F29C4.9 F29D10.6 F29D10.7 F29D11.3 F29G9.10 F30A10.9 F30H5.4 F31A3.5 F31C3.6 F31D4.2 F31E8.10 F31E8.15 F31E8.16 F31E8.21 F31F7.1
F31F7.5 F31F7.6 F32A11.1 F32A5.11 F32A5.8 F32A6.12 F32A6.t1 F32B5.9 F32D1.3 F32D8.12 F32D8.13 F32D8.14 F32D8.3 F32D8.5 F32E10.10 F33C8.6 F33C8.7 F33C8.9 F33G12.6 F33G12.t1 F33H2.3 F34H10.6 F34H10.8 F35A5.10 F35A5.8
F35A5.t1 F35B3.8 F35B3.9 F35C8.10 F35D11.4 F35F10.1 F35F11.4 F35G12.7 F35G2.12 F35G2.3 F35H8.1 F35H8.10 F35H8.2 F35H8.t1 F36A2.3 F36A2.7 F36A2.9 F36H1.13 F36H12.14 F36H12.65 F36H12.66 F37C4.4 F37C4.5 F37F2.2 F37F2.4
F37H8.10 F37H8.12 F37H8.8 F38A3.4 F38A5.2 F38B7.15 F38B7.16 F38B7.2 F38B7.3 F38E1.6 F38E11.10 F38E11.14 F38E11.21 F38E11.24 F38E11.25 F38E11.9 F38E9.8 F38G1.t2 F39B2.14 F39B2.3 F39C12.6 F39C12.8 F39D8.3 F39G3.3 F39H11.1
F39H12.5 F40B5.2 F40F11.3 F40F11.5 F40F4.7 F40F8.1 F40F9.14 F40F9.15 F41A4.3 F41A4.t1 F41C3.11 F41C3.7 F41D9.15 F41D9.t1 F41D9.t2 F41D9.t3 F41H10.4 F42A10.11 F42A10.12 F42A10.5 F42A9.11 F42C5.14 F42C5.16 F42D1.5 F42D1.7
F42D1.t1 F42G10.4 F42G10.t1 F42G2.10 F42G2.9 F42G2.t1 F42G8.16 F42H10.15 F43A11.8 F43E12.8 F43H9.3 F43H9.4 F43H9.5 F44A2.10 F44A2.t1 F44A6.5 F44A6.7 F44A6.8 F44B9.11 F44B9.8 F44C4.12 F44D12.17 F44D12.18 F44E2.7 F44E2.8
F44E2.9 F44E5.4 F44E5.5 F44E7.13 F44E7.17 F44E7.4 F44E7.5 F44E7.9 F44E8.43 F44E8.44 F45D3.10 F45D3.14 F45D3.15 F45D3.16 F45D3.4 F45D3.8 F45D3.9 F45H7.14 F45H7.8 F45H7.9 F45H7.t1 F46A9.10 F46B6.15 F46C3.6 F46C5.10
F46E10.14 F46E10.15 F46E10.3 F46F2.10 F46F2.12 F46F3.10 F46F3.6 F46F6.6 F46F6.7 F46G11.14 F46G11.19 F46G11.20 F46G11.t1 F46G11.t2 F46H5.2 F46H6.12 F46H6.7 F46H6.8 F47B7.12 F47B8.8 F47C8.2 F47D12.9 F47E1.15 F47E1.9 F47F6.13
F47F6.14 F47F6.15 F47G4.13 F47G4.9 F47G6.t1 F48A11.4 F48A9.4 F48A9.6 F48C1.12 F48E3.11 F48F7.5 F48G7.10 F48G7.4 F49B2.8 F49E2.5 F49E7.5 F52B10.19 F52B10.3 F52C12.2 F52C9.10 F52C9.t1 F52D10.12 F52D10.7 F52E1.2 F52E10.8
F52H2.14 F52H2.5 F52H2.t1 F53B2.5 F53B3.5 F53B3.8 F53C11.4 F53C11.5 F53C3.6 F53E10.1 F53F8.10 F53F8.5 F53F8.t1 F53G12.12 F53G12.16 F53H1.3 F53H2.3 F53H4.4 F54A3.10 F54C4.4 F54C9.12 F54C9.14 F54C9.16 F54C9.17 F54C9.9
F54D10.5 F54D11.4 F54D5.22 F54D5.7 F54D5.9 F54D8.6 F54D8.7 F54E7.10 F54E7.11 F54E7.6 F54F2.13 F54H12.9 F55A11.1 F55A11.10 F55A11.11 F55A11.13 F55A12.16 F55A12.5 F55C12.10 F55C12.13 F55C5.13 F55D12.1 F55D12.2 F55D12.9 F55F10.1
F55F8.3 F55G7.1 F55H12.7 F56A8.3 F56B3.11 F56C11.3 F56C3.t1 F56C9.10 F56D2.9 F56F10.10 F56F10.8 F56F3.10 F56F3.11 F56F3.t1 F56G4.6 F56H11.11 F56H9.2 F57A10.2 F57A8.1 F57B10.17 F57B10.18 F57C2.5 F57F5.7 F57F5.t1 F57G12.1
F57G12.10 F57G12.2 F57G12.4 F57G12.5 F57G12.6 F57G12.8 F58A3.6 F58A4.6 F58A6.1 F58A6.12 F58B3.6 F58D5.5 F58E6.17 F58F12.1 F58G1.11 F58H1.3 F59A2.5 F59A3.14 F59A3.7 F59A6.11 F59A7.8 F59B1.8 F59B10.6 F59B10.7 F59C12.10
F59C12.11 F59C12.7 F59C12.9 F59C12.t2 F59C12.t3 F59C6.15 F59C6.16 F59C6.18 F59C6.19 F59E11.5 F59E11.7 fah-1 fahd-1 famh-136 fan-1 farl-11 fars-1 fat-3 fat-6 fau-1 fbxa-3 fbxa-72 fbxa-90 fbxb-58 fbxb-72
fbxb-85 fbxc-19 fbxc-23 fbxc-52 fbxl-2 fbxo-11.2 fce-2 fdgt-2 fdx-2 fib-1 figl-1 fil-2 fip-5 fipp-1 fipr-17 fipr-21 fipr-22 fipr-23 fkb-1 fkb-3 fkb-4 fkb-5 fkb-6 fkh-7 flap-1
fln-2 flor-1 flp-23 fmo-4 fmo-5 frg-1 frm-2 ftn-1 ftt-2 fubl-2 fubl-3 fum-1 fust-1 gad-1 gakh-1 gap-2 gap-3 gba-3 gbf-1 gbh-2 gcc-1 gclm-1 gcn-1 gcn-2 gcy-31
gcy-33 gei-6 gex-3 gfi-3 git-1 glam-1 gld-2 gldi-2 gldi-4 gldi-7 gldi-8 gldr-2 glel-1 glit-1 glo-4 glr-6 gly-12 gly-20 gly-5 gly-6 gly-8 gly-9 gmap-1 gmap-3 gmeb-1
gmn-1 gmpr-1 gmps-1 gob-1 golg-4 gpa-12 gpap-1 gpd-2 grd-3 grd-5 grd-6 grh-1 grk-1 grl-21 grld-1 grp-1 grsp-2 grsp-3 gskl-1 gsox-1 gsp-2 gst-12 gst-20 gst-27 gst-42
gst-7 gst-9 gstk-1 gtbp-1 gtsf-1 gut-2 H01A20.4 H03A11.11 H05C05.1 H06A10.3 H06A10.t1 H06I04.11 H06I04.12 H06I04.13 H06I04.8 H06I04.9 H08J11.4 H08J11.9 H09I01.2 H09I01.4 H10E21.1 H10E21.4 H12D21.10 H12D21.17 H12I13.5
H13N06.2 H14A12.8 H14E04.2 H18N23.2 H19M22.4 H21P03.8 H35N09.2 H35N09.t1 H35N09.t2 H36L18.5 H40L08.2 H40L08.6 H41C03.3 hach-1 hacl-1 haf-3 har-1 hat-1 hcp-1 hcp-3 hcp-6 hda-6 hel-1 hex-3 hgo-1
hil-2 hil-3 hil-5 hil-7 hinf-1 hir-1 his-1 his-2 his-24 his-3 his-31 his-32 his-37 his-38 his-4 his-40 his-42 his-5 his-59 his-6 his-60 his-61 his-62 his-63 his-64
his-67 his-68 his-71 his-8 hlh-11 hlh-19 hlh-30 hmbx-1 hmg-1.2 hmg-11 hmg-4 hmg-6 hmgr-1 hmgs-1 hmp-1 hop-1 hpo-10 hpo-18 hpo-2 hpo-9 hpr-17 hpr-9 hrde-4 hrg-2 hrpa-1
